histone decrotonylase activity, NAD-dependent
Gallus gallus, Gene Ontology annotations

Catalysis of the reaction: H2O + N6-(2E)-butenoyl-L-lysyl-[histone] + NAD+ = 2''-O-(2E)-but-2-enoyl-ADP-D-ribose + L-lysyl-[histone] + nicotinamide.

Identifier: GO:0160012
Synonyms: NAD-dependent histone decrotonylase activity
Parent terms: is a histone decrotonylase activity; is a NAD-dependent protein decrotonylase activity
Aspect: molecular function
Evidence codes: IEA electronic annotation

Genes annotated directly (1):
- SIRT1 (sirtuin 1): enables, IEA
